GO term: cell surface receptor protein tyrosine kinase signaling pathway
Species: Homo sapiens
Database: Gene Ontology annotations
Description: The series of molecular signals initiated by an extracellular ligand binding to a receptor on the surface of the target cell where the receptor possesses tyrosine kinase activity, and ending with the regulation of a downstream cellular process, e.g. transcription.
Identifier: GO:0007169
Synonyms: transmembrane receptor protein tyrosine kinase signalling pathway
Parent terms: is a enzyme-linked receptor protein signaling pathway
Child terms with annotated genes: activation of transmembrane receptor protein tyrosine kinase activity (3); insulin receptor signaling pathway (62); fibroblast growth factor receptor signaling pathway (43); brain-derived neurotrophic factor receptor signaling pathway (4); glial cell-derived neurotrophic factor receptor signaling pathway (13); collagen-activated tyrosine kinase receptor signaling pathway (6); vascular endothelial growth factor signaling pathway (22); Kit signaling pathway (2); ERBB signaling pathway (72); platelet-derived growth factor receptor signaling pathway (24); insulin-like growth factor receptor signaling pathway (24); vascular endothelial growth factor receptor signaling pathway (30); neurotrophin TRK receptor signaling pathway (10); hepatocyte growth factor receptor signaling pathway (8); ephrin receptor signaling pathway (48); Tie signaling pathway (4); growth hormone receptor signaling pathway (23)
Aspect: biological process
Evidence codes: IBA biological aspect of ancestor; IDA direct assay; IEA electronic annotation; IMP mutant phenotype; ISS sequence or structural similarity; NAS non-traceable author statement; TAS traceable author statement

Genes annotated directly (47):
- ABI1 (abl interactor 1): involved in, TAS PMID:9010225
- AHI1 (Abelson helper integration site 1): involved in, ISS
- ALK (ALK receptor tyrosine kinase): involved in, IDA PMID:30061385; IDA PMID:34646012; IEA; IBA
- ALKAL1 (ALK and LTK ligand 1): involved in, IDA PMID:34646012; IDA PMID:34819673
- ALKAL2 (ALK and LTK ligand 2): involved in, IDA PMID:30061385; IDA PMID:34646012; IDA PMID:34819673
- BCAR1 (BCAR1 scaffold protein, Cas family member): involved in, IBA; IEA
- BDKRB2 (bradykinin receptor B2): involved in, TAS PMID:10653985
- CD3E (CD3 epsilon subunit of T-cell receptor complex): involved in, TAS PMID:8530500
- CD4 (CD4 molecule): involved in, NAS PMID:8512039
- CD7 (CD7 molecule): involved in, NAS PMID:11485208
- CD8A (CD8 subunit alpha): involved in, NAS PMID:9830036
- CD8B (CD8 subunit beta): involved in, NAS PMID:9830036
- CNKSR1 (connector enhancer of kinase suppressor of Ras 1): involved in, TAS PMID:9814705
- CSF1 (colony stimulating factor 1): involved in, IDA PMID:19100238
- CSF1R (colony stimulating factor 1 receptor): involved in, IEA; ISS; IBA
- DOK1 (docking protein 1): involved in, TAS PMID:9008160
- EPHA1 (EPH receptor A1): involved in, IDA PMID:19118217; IEA; IBA
- ERBB2 (erb-b2 receptor tyrosine kinase 2): involved in, IDA PMID:7514177; IDA (has input NRG1) PMID:7556068; IEA
- ERBB3 (erb-b2 receptor tyrosine kinase 3): involved in, IDA (has input NRG1) PMID:7556068; IEA; ISS PMID:7514177
- ERBB4 (erb-b2 receptor tyrosine kinase 4): involved in, IDA PMID:10353604; IDA PMID:18334220; IEA
- FLT1 (fms related receptor tyrosine kinase 1): involved in, TAS PMID:2158038; IEA
- FLT3 (fms related receptor tyrosine kinase 3): involved in, TAS PMID:7507245; IEA; IBA
- FLT4 (fms related receptor tyrosine kinase 4): involved in, TAS PMID:10835628; IEA
- GFRA2 (GDNF family receptor alpha 2): involved in, TAS PMID:9192898
- IL31RA (interleukin 31 receptor A): involved in, NAS PMID:11877449
- INSRR (insulin receptor related receptor): involved in, NAS PMID:10226785; IEA
- KDR (kinase insert domain receptor): involved in, TAS PMID:1417831; IEA; IBA
- LCP2 (lymphocyte cytosolic protein 2): involved in, TAS PMID:7706237; IBA
- LTK (leukocyte receptor tyrosine kinase): involved in, IDA PMID:30061385; IMP PMID:9223670; IEA; IBA
- LYN (LYN proto-oncogene, Src family tyrosine kinase): involved in, IMP PMID:14726379; IBA
- MPZL1 (myelin protein zero like 1): involved in, TAS PMID:10681522
- MTSS1 (MTSS I-BAR domain containing 1): involved in, TAS PMID:12570871
- MUSK (muscle associated receptor tyrosine kinase): involved in, TAS PMID:7546737; IBA
- NRG1 (neuregulin 1): involved in, IDA PMID:7514177
- NRTN (neurturin): involved in, TAS PMID:9286710
- NTF3 (neurotrophin 3): involved in, IDA PMID:23027130; IBA
- NTRK3 (neurotrophic receptor tyrosine kinase 3): involved in, IDA PMID:23027130; TAS PMID:7806211; IEA; IBA
- PIK3CB (phosphatidylinositol-4,5-bisphosphate 3-kinase catalytic subunit beta): involved in, TAS PMID:21035500
- PILRB (paired immunoglobin like type 2 receptor beta): involved in, TAS PMID:10660620
- POLR1G (RNA polymerase I subunit G): involved in, TAS PMID:10373416
- PTPRG (protein tyrosine phosphatase receptor type G): involved in, TAS PMID:8382771
- PTPRT (protein tyrosine phosphatase receptor type T): involved in, IMP PMID:16973135
- RAPGEF1 (Rap guanine nucleotide exchange factor 1): involved in, TAS PMID:7512734
- ROR1 (ROR family WNT receptor 1): involved in, TAS PMID:1334494
- SHC3 (SHC adaptor protein 3): involved in, TAS PMID:8808684; IBA
- STAP1 (signal transducing adaptor family member 1): involved in, ISS; IBA
- TEK (TEK receptor tyrosine kinase): involved in, IDA PMID:15284220; TAS PMID:8980225; IEA; IBA

Genes annotated directly: involved in, IEA (26):
- DOK2 (docking protein 2)
- EGFR (epidermal growth factor receptor)
- EPHA10 (EPH receptor A10)
- EPHA3 (EPH receptor A3)
- EPHA4 (EPH receptor A4)
- EPHA5 (EPH receptor A5)
- EPHA6 (EPH receptor A6)
- EPHA7 (EPH receptor A7)
- EPHA8 (EPH receptor A8)
- EPHB1 (EPH receptor B1)
- EPHB2 (EPH receptor B2)
- EPHB3 (EPH receptor B3)
- EPHB4 (EPH receptor B4)
- EPHB6 (EPH receptor B6)
- GAB2 (GRB2 associated binding protein 2)
- GAB4 (GRB2 associated binding protein family member 4)
- GFRA1 (GDNF family receptor alpha 1)
- IGF1R (insulin like growth factor 1 receptor)
- INSR (insulin receptor)
- IRS2 (insulin receptor substrate 2)
- KIF16B (kinesin family member 16B)
- KIT (KIT proto-oncogene, receptor tyrosine kinase)
- SH2B1 (SH2B adaptor protein 1)
- SH2B3 (SH2B adaptor protein 3)
- TRADD (TNFRSF1A associated via death domain)
- TRAT1 (T cell receptor associated transmembrane adaptor 1)

Genes annotated directly: involved in, IBA (31):
ANGPTL1, AXL, BDNF, BLK, BLNK, CASS4, CLNK, DOK4, DOK5, EFS, FGR, FRK, FYN, HCK, LCK, MERTK, NEDD9, NGF, NTF4, PTK6, RET, RYK, SAMD10, SAMD12, SH2D6,
SHC2, SHC4, SRMS, TIE1, TYRO3, YES1

Genes annotated directly: involved in, IEA; IBA (11):
PDGFRA, ROR2, DDR1, DDR2, MET, MST1R, NTRK1, NTRK2, ROS1, PDGFRB, EPHA2

Shown not to apply (1):
- ROR1 : involved in, IBA

Further genes annotated to more specific terms (268):
CEP57 FGF7 SOCS2 REPS2 FER SIPA1L1 FGF4 IRS1 SH2B2 PIK3CA FGFRL1 JAK2 RASA1 NDEL1 ADAM17 COL4A2 TYK2 FLRT1 MAP2K5 IDE DNAI1 NRG2 VAV1 PDGFA SACK1A
MIR221 GRB10 AKT2 GSK3A ABL1 NRP1 NPR2 IGFBP1 PAK3 FGF20 FGF1 PLAT RAF1 MTCL2 EPGN NRG4 AP3S1 ADRA2B ARHGEF28 PSPN PTPRR FGF3 NRG3 VIL1 CTNNB1
FIBP FGF19 CRIM1 PDGFD FGF23 FRS2 PDK2 CAV2 CHURC1 EFNA4 A1BG SHC1 EFNA1 GIGYF2 GFRA4 NGEF PTPRJ CSH1 FGF6 MMP2 NRP2 PIGR FLRT2 TBX2 BRAF
FGFR2 IGF2 GHR CDK5R1 PXN TGFA C2CD5 MYOC STAT5B MAPKAPK3 SOCS5 RARRES2 BCAR3 HBEGF ADRA2C PIK3R2 PTPN1 ABL2 PTPN2 CHN1 SLC31A1 FRS3 FGFR3 GALNT3 PRLR
JAK3 FOXO4 PAK1 AKT3 MIR638 HRAS PLCG1 DAB2IP GFRA3 FGF22 GRB14 SLC30A10 MAPKAPK2 SOS2 MIR26A1 PIK3R1 EFNA3 HDAC6 PDK4 FGF8 PTK2B FLRT3 PDPK1 AREG VAV2
FOXC2 RGS14 MAPK1 EREG PDE3B NFATC4 GABPA GRB7 PDGFB GSK3B MAPK14 DGKQ CRK ANKS1B FGF9 LOX UBASH3B PIK3C2A ANKS1A GAB1 MYO1C SRC PLCB1 GDNF CHRD
CSHL1 PRICKLE1 VEGFA AKT1 PRKD1 MAP2K1 NR4A3 IGF1 PTK2 EFNA5 GRB2 EFNB1 PLCE1 APC RAC1 CLASP2 RELA FGF18 ARTN KL SULF1 TRIM71 SULF2 SLC39A14 XBP1
MVP SOX9 PIK3R3 NCK1 FGF10 ZFYVE27 DOCK3 DDIT4 FGF2 SORBS1 ANGPT1 CUL5 IRS4 CASP3 TIAM1 GDF15 EGF GAREM1 STAT5A CSF2RA HAP1 EFNB2 STAT6 SOS1 FGF21
FGFR1 PDCD6 EFNA2 SOCS7 PTPN11 FOXC1 ARF4 NCK2 PGF NOG GPLD1 ADRA2A PDGFC VEGFD FOXO1 KALRN RHOQ PAK2 IQGAP1 PHIP HSPB1 EIF2AK3 INS FGF17 ADORA1
CLEC14A STAT3 HGF EFEMP1 JAK1 GIGYF1 PDGFRL FGF16 CSH2 PDPK2P MUC20 FBXW7-AS1 FGF5 COL4A6 ANGPT2 SHOC2 GH2 MMP9 RAB14 GH1 AKT1S1 GFRAL CPNE3 FGFR4 PRKD2
VEGFC EFNB3 MAPK3 GP6 STUB1 ANGPT4 STXBP4 SHCBP1 ARHGEF7 BTC NUS1 PIK3CD STMN1 RAPGEF2 VEGFB APPL1 MAP2K4 BAIAP2
